Human circovirus VS6600022 replication-associated protein
Homo sapiens, Enrichr library Virus-Host PPI P-HIPSTer 2020

Set type: human proteins that interact, or are predicted to interact, with a virus or viral protein
Resource: http://phipster.org/

Genes (42):
EGFR, TK1, CDK2, ATM, VCP, TAP2, FN1, CSNK2A1, ARRB2, STAT1, YWHAE, YWHAB, TARS1, APP, SUMO2, HSPA5, BRCA1, NPM1, CFTR, MCM7, YWHAH, STAT3, SRC, SFN, YWHAG,
RAD23B, PFAS, B2M, EZR, MSN, MCM2, TP53, ELAVL1, YWHAZ, UBD, GRB2, DYNC1H1, SQSTM1, SUMO1, TRIM28, YWHAQ, UBC
